Organism: Homo sapiens
Source: UniBind robust binding sites (part 4 of 6)
Method: ChIP-seq peaks with a well-placed motif match, within 1000 bases of a transcription start site; from most of the collection's experiments

Genes with a site, most supported first, continued:
COPB1, CYP2R1, MIR6073, PLEKHA7, SERGEF, MRGPRX4, AC084117.1, UEVLD, TMEM86A, NAV2-AS5, NAV2-AS4, ENSG00000254453, ENSG00000279266, PRMT3, ENSG00000254906, AC116534.1, LINC01495, LOC105376588, GAS2, ENSG00000277803, ENSG00000254819, MUC15, BBOX1-AS1, CCDC34, LINC00678,
BDNF-AS, BDNF, MIR610, KIF18A, METTL15, AC090791.1, DNAJC24, DCDC1, ELP4, IMMP1L, PAX6, LOC124902847, RCN1, QSER1, DEPDC7, C11orf91, FBXO3, LINC02722, ENSG00000220204, ELF5, ENSG00000271369, ENSG00000289526, LDLRAD3, COMMD9, PRR5L,
API5, AC068205.1, RPL7AP79, TSPAN18, LOC105376650, PRDM11, ENSG00000254427, ENSG00000255267, AC018716.1, LOC100507384, ENSG00000255226, LINC02716, MAPK8IP1, LARGE2, PHF21A, MIR3160-1, MIR3160-2, CSTPP1, DDB2, MIR4487, AGBL2, OR4C6, OR5J1P, OR5BE1P, ENSG00000290745,
CNOT12, AP000781.1, SLC43A3, SLC43A1, TIMM10, MED19, TMX2, TMX2-CTNND1, SELENOH, ENSG00000255146, OR9I3P, ENSG00000255299, ZFP91, ENSG00000255073, ENSG00000280010, GLYAT, GLYATL2, GLYATL1, LOC100422398, GLYATL1-AS1, LOC100422399, FAM111A, FAM111A-DT, MPEG1, WARS1P1,
OR4D10, OR4D9, OSBP, PATL1, ENSG00000234964, TCN1, LINC00301, VWCE, TMEM216, CPSF7, SDHAF2, ENSG00000256591, SAXO4, LRRC10B, MIR4488, LOC101927495, MIR1908, BEST1, FTH1, ENSG00000279491, INCENP, AP002793.1, SCGB2A1, SCGB2A2, AP003064.2,
INTS5, UQCC3, UBXN1, BSCL2, GNG3, HNRNPUL2, HNRNPUL2-BSCL2, ZBTB3, TUBAP7, LGALS12, PLAAT2, RTN3, SPINDOC, NAA40, AP006333.1, STIP1, ENSG00000288852, ENSG00000289486, DNAJC4, AP005273.2, ENSG00000289058, SF1, ENSG00000269038, MAP4K2, EHD1,
SNX15, ENSG00000270775, CAPN1, CAPN1-AS1, POLA2, ENSG00000285816, AP000944.6, CDC42EP2, ENSG00000290057, AP000769.6, ENSG00000279243, ENSG00000290061, ENSG00000278217, ZNRD2, ENSG00000260233, RN7SL309P, AP5B1, SNX32, FOSL1, LOC100420020, BANF1, EIF1AD, GAL3ST3, SF3B2, CNIH2,
ENSG00000245156, YIF1A, BRD9P1, RBM14, RBM14-RBM4, TOP6BL, LRFN4, RNU7-23P, PC, C11orf86, AP001885.3, GSTP1, NUDT8, TBX10, ALDH3B1, CHKA, PPP6R3, CPT1A, AP000808.1, LTO1, DNAJB6P5, AP000879.2, AP002336.1, SHANK2, SHANK2-AS3,
DHCR7, DHCR7-DT, FAM86C1P, ENSG00000291186, NUMA1, LRRC51, LRTOMT, LAMTOR1, AP002892.2, ENSG00000274664, PDE2A, ARAP1, STARD10, ARHGEF17, ENSG00000256148, FAM168A, RAB6A, AP002770.1, LOC100421622, AP001372.1, POLD3, ENSG00000286943, OR2AT2P, RPS3, SNORD15A,
ENSG00000255326, AP001922.2, MAP6, UVRAG, RNA5SP344, ENSG00000254985, KCTD14, NARS2, AP000793.1, MIR4300HG, PRCP, AP003128.1, PICALM, EED, ENSG00000288809, MIR6755, CCDC81, AP003059.2, OR7E2P, TMEM135, LOC100420680, ENSG00000278929, ENSG00000283412, MIR3166, CTSC,
GRM5-AS1, NOX4, ENSG00000279697, CHORDC1, ENSG00000261645, FAT3, ENSG00000249255, AP000722.1, ENSG00000255445, CEP295, TAF1D, BKGD, ENSG00000284057, PANX1, MRE11, ANKRD49, PIWIL4, PIWIL4-AS1, AMOTL1, SRSF8, SESN3, RNA5SP345, MTMR2, MIR1260B, MAML2,
ENSG00000255376, CEP126, LOC102723838, MMP7, ENSG00000276521, LINC02552, CASP4LP, CARD18, ENSG00000289383, GRIA4, ALKBH8, RAB39A, AP002433.1, C11orf65, POGLUT3, DDX10, ENSG00000254890, ENSG00000270423, ENSG00000289465, ENSG00000288097, MIR34BHG, SIK2, ENSG00000254450, CRYAB, DLAT,
IL18, LINC02763, ENSG00000212397, NCAM1-AS2, RNU7-187P, USP28, ZBTB16, ENSG00000289230, LOC101928940, AP000462.1, ENSG00000236437, BUD13, BUD13-DT, PAFAH1B2, ENSG00000254678, BACE1, AP000757.2, FXYD6, FXYD6-FXYD2, JAML, TMEM25, TTC36-AS1, ARCN1, AP000941.1, TREH,
DDX6, AP004609.3, AP004609.1, BCL9L, RPS25, TRAPPC4, ENSG00000283704, DRC12, RNF26, ENSG00000254590, OAF, TLCD5, ARHGEF12, GRIK4, TBCEL, TRPC6P5, RPS4XP12, ENSG00000289391, SORL1-AS1, SORL1, MIR100, BSX, HSPA8, GRAMD1B, OR10G9,
OR10G7, VWA5A, SLC5A4P1, OR8X1P, ENSG00000229386, ENSG00000290695, OR8A1, SIAE, ESAM-AS1, MSANTD2, MSANTD2-AS1, AP001007.2, PKNOX2, ENSG00000149557, LOC403312, STT3A, CHEK1, ENSG00000288907, ST3GAL4, GSEC, ENSG00000278215, LOC101929473, ENSG00000289398, ETS1-AS1, ENSG00000255369,
KCNJ5, RNU6-874P, ENSG00000255188, PRDM10, PRDM10-DT, APLP2, ST14, AP002856.2, NTM, ENSG00000224700, ENSG00000238262, OPCML-IT1, LINC02743, ENSG00000254481, AP001999.3, LINC02706, ENSG00000285735, NINJ2, NINJ2-AS1, RNU4ATAC16P, FBXL14, MIR3649, DCP1B, AC005342.1, ENSG00000256837,
ENSG00000256271, ENSG00000246627, ENSG00000256902, TEX52, TULP3, AC125807.2, ENSG00000243507, PRMT8, PARP11, ENSG00000289105, DYRK4, AKAP3, NDUFA9, ENSG00000255639, AC006063.4, CD9, LTBR, ENSG00000247853, PIANP, ENSG00000111671, RPL13P5, ENO2, ATN1, U47924.2, MIR200CHG,
PEX5, AC018653.1, ENSG00000290484, ENSG00000176654, C3AR1, ENSG00000256552, RNU6-275P, MFAP5, PZP, KLRB1, LOC374443, CLEC2B, KLRF2, CLEC1A, ENSG00000256667, ENSG00000235930, ENSG00000255790, ENSG00000277705, MANSC1, CREBL2, ENSG00000271215, CDKN1B, ENSG00000270296, APOLD1, GPRC5D-AS1,
GSG1, RN7SKP134, PLBD1, PLBD1-AS1, ARHGDIB, ENSG00000255727, RERG-AS1, STRAP, DERA, MGST1, LMO3, RERGL, ENSG00000256844, AEBP2, ENSG00000256663, SLCO1C1, PYROXD1, RECQL, GOLT1B, AC010185.1, KCNJ8, C2CD5, ENSG00000250166, SOX5-AS1, RPL21P102,
ENSG00000255921, AC087239.1, ENSG00000289928, LMNTD1, AC019209.1, SSPN-AS1, AC022509.4, RNA5SP354, AC023051.1, ITPR2, TM7SF3, C12orf71, STK38L, REP15, AC009509.2, AC008011.2, PTHLH, AC022079.2, CCDC91, AC022364.1, LINC02386, CAPRIN2, AC010198.1, TSPAN11, DENND5B,
DENND5B-AS1, ETFBKMT, RESF1, ENSG00000255760, PKP2, LINC02963, ENSG00000274293, AC121334.3, ABCD2, LOC124900327, ENSG00000260943, LINC02471, AC015540.1, PDZRN4, ENSG00000257225, RPL21P101, ENSG00000291253, SLC38A1, SLC38A2-AS1, ENSG00000278896, ENSG00000257906, AC004241.3, AC004241.4, ASB8, CCDC184,
ENSG00000269514, OR8T1P, RPS10P20, CCNT1, ARF3, ENSG00000272822, WNT1, KMT2D, LMBR1L, ENSG00000258017, TROAP, DNAJC22, SPATS2, ENSG00000257464, MCRS1, AQP5-AS1, CERS5, LARP4, DIP2B, TMPRSS12, ENSG00000289695, RNU6-1273P, SLC4A8, FIGNL2-DT, FIGNL2,
ENSG00000257649, KRT6A, KRT8, KRT18, AC068888.2, TNS2, TNS2-AS1, SPRYD3, IGFBP6, ENSG00000257808, CSAD, ZNF740, MYG1, MYG1-AS1, SP1, PRR13, ENSG00000257379, MAP3K12, TARBP2, AC023509.3, ATP5MC2, CALCOCO1, HOXC10, ENSG00000251151, ENSG00000273049,
HOXC9, SCAT2, COPZ1, ENSG00000258086, AC079313.2, ENSG00000289854, OR6C69P, OR6C4, CD63, PYM1, PMEL, CDK2, RAB5B, RPS26, AC034102.3, RPL41, AC034102.7, ANKRD52, ENSG00000274823, GLS2, ENSG00000285528, COXFA4L2, R3HDM2, R3HDM2-DT, LOC124902947,
DCTN2, DTX3, ARHGEF25, B4GALNT1, CDK4, MARCHF9, RPL21P103, AC108721.2, RNU4-20P, ENSG00000257146, LOC100996696, USP15, MIR6125, MON2-AS1, ENSG00000290896, LOC100419700, AC025576.1, XPOT, ENSG00000288665, RASSF3, ENSG00000280320, LEMD3, LOC124902953, HMGA2, RPSAP52,
AC107308.1, ENSG00000256083, RNA5SP362, AC078889.1, GRIP1, LINC02420, IFNG, SAXO6, AC022511.1, AC008033.3, RAP1B, ENSG00000289173, MDM2, AC025423.1, CPM, ENSG00000257818, LRRC10, ENSG00000279551, CNOT2, PRANCR, AC083809.1, PTPRB, AC025575.2, TSPAN8, LOC124900332,
FAABTP, AC011601.1, TRHDE, AC133480.1, LINC02445, AC025257.1, CAPS2, GLIPR1L2, KRR1, AC078820.2, ENSG00000258077, PHLDA1-AS1, NAP1L1, BBS10, OSBPL8, ENSG00000257526, RPL21P98, AC138331.1, NAV3, AC128707.1, SYT1, MIR1252, AC073569.3, PPP1R12A, SNRPGP20,
ENSG00000238842, PTPRQ, PPFIA2-AS2, AC089998.2, TMTC2, RPL6P25, AC093025.1, SLC6A15, LOC102724680, ALX1, LOC101059974, RASSF9, AC016993.1, AC079598.1, RNU7-120P, CENPCP1, ENSG00000279939, AC025034.1, ATP2B1, ATP2B1-AS1, ENSG00000257725, LINC02392, LINC00615, KERA, LINC02823,
AC090016.1, AC090049.1, PLEKHG7, EEA1, ENSG00000270506, SOCS2-AS1, PLXNC1-AS1, ENSG00000258357, ENSG00000257847, NR2C1, LOC100287148, SNRPF, SNRPF-DT, LTA4H, RNU4-24P, CDK17, ENSG00000273570, ENSG00000274819, ENSG00000251844, RNU4-41P, SLC25A3, MYBPC1, RNU6-101P, RNA5SP368, WASHC3,
PMCH, ENSG00000281344, IGF1, ENSG00000257254, C12orf42, ENSG00000257415, AC025265.2, AC089983.2, APPL2, ENSG00000289387, NUAK1, RIC8B, ENSG00000257545, ABTB3, AC126177.3, ENSG00000258072, ENSG00000257129, CMKLR1, SART3, RNU7-169P, LINC01486, FAM222A, AC084876.1, IFT81, ANAPC7,
RAD9B, ENSG00000278993, PPP1CC, MIR6760, RNA5SP373, SH2B3, ATXN2, ATXN2-AS, MAPKAPK5, MAPKAPK5-AS1, ENSG00000292259, ENSG00000257624, ERP29, TMEM116, NAA25, TRAFD1, ENSG00000257658, RPL6, MIR1302-1, DTX1, AC089999.1, ENSG00000257359, RBM19, LOC105369998, TBX3,
ENSG00000287982, AC078880.4, AC078880.2, ENSG00000241656, AC130895.1, FBXW8, RFC5, PEBP1, TAOK3, AC026367.3, ENSG00000256311, LINC00934, PRKAB1, PRKAB1-AS1, RNU4-2, CABP1, ENSG00000286586, SETD1B, MLXIP, VPS33A, ENSG00000256861, ENSG00000280120, MPHOSPH9, SBNO1, MIR8072,
SNRNP35, TMED2, ENSG00000247373, DDX55, ENSG00000256827, ENSG00000279071, SCARB1, AACS, TMEM132B, LINC02826, ENSG00000255595, ENSG00000286386, ENSG00000278866, ENSG00000279171, AC079949.2, AC079949.6, ENSG00000256292, AC025160.1, LINC02368, AC061709.2, SLC15A4, AC117373.2, RIMBP2, STX2, AC117500.3,
AC117500.6, NOC4L, DDX51, MIR6763, P2RX2, MPHOSPH8, ZMYM5, AL355001.2, ENSG00000279951, CRYL1, LATS2, SAP18, LOC124900339, FGF9, ENSG00000289860, LINC00540, ENSG00000289217, RNY3P4, ENSG00000273628, AMER2, WASF3, RBBP8P2, ENSG00000232162, USP12, RASL11A,
LNX2, ENSG00000186184, POMP, ENSG00000289569, MTUS2, AL354674.1, LINC00365, LINC00385, ENSG00000279499, KATNAL1, ENSG00000289302, USPL1, ENSG00000289617, FRY, ENSG00000237637, N4BP2L1, PDS5B, EXOSC8, SUPT20H, ENSG00000229437, ENSG00000225350, STOML3, LHFPL6, COG6, RNY4P14,
XTBD1P3, RNY3P9, ENSG00000215483, SLC25A15, ELF1, KBTBD6, KBTBD6-DT, KBTBD7, MTRF1, LOC105370174, MIR5006, VWA8, VWA8-AS1, AL157932.1, TNFSF11, ENSG00000280060, ENSG00000230731, ENSG00000237361, SNORA31, ENSG00000170919, SLC25A30, ENSG00000251015, LCP1, LINC00562, AL157369.1,
AL158196.1, ITM2B, FNDC3A, SNRPGP14, EBPL, TRIM13, ENSG00000275559, ENSG00000276089, AL137060.3, SERPINE3, INTS6, ENSG00000229906, MIR4703, RNY1P6, ATP7B, ALG11, NEK5, LOC101929657, NEK3, THSD1, VPS36, CKAP2, CKAP2-DT, ENSG00000290856, ENSG00000250299,
ENSG00000273784, ENSG00000237092, AL442636.1, AL354821.1, RN7SKP6, ENSG00000288765, DIAPH3-AS1, ENSG00000223815, ENSG00000279657, PCDH20, LINC00459, HNRNPA3P5, ENSG00000225263, PCDH9, BCRP9, LINC00550, DACH1, LOC124900344, LINC00393, AL353660.1, ENSG00000289644, LINC00347, LMO7, LMO7-AS1, ENSG00000178734,
ENSG00000223458, LINC00561, LINC01069, CCT5P2, RBM26, RBM26-AS1, LINC01038, ENSG00000281721, AL158064.1, AL137781.1, SPRY2, AL355481.1, SLITRK1, SLITRK5, MIR4500HG, GPC5-AS1, AL354811.1, DCT, ENSG00000289878, LINC00557, MTND5P2, ENSG00000234267, OXGR1, AL161896.1, MIR623,
ENSG00000290577, ENSG00000280734, ENSG00000203441, CLYBL-AS1, ZIC5, LINC00554, ENSG00000287330, MIR4705, METTL21C, LINC00343, AL138689.1, EFNB2, ENSG00000229792, ENSG00000279965, LOC101927712, PRECSIT, AL442128.2, LINC00354, SOX1-OT, TUBGCP3, CUL4A, ADPRHL1, ENSG00000233613, DCUN1D2, BX072579.1,
CDC16, OR11H6, TTC5, AL356019.1, ENSG00000238344, RNASE9, RNASE11, RNASE11-AS1, ENSG00000258963, RNASE6, ENSG00000258810, ENSG00000259130, ARHGEF40, ZNF219, SUPT16H, LOC107984643, RN7SL650P, TRAV1-2, TRAV6, ENSG00000289723, TRAV13-1, TRAV29DV5, ENSG00000259068, TRAV38-1, TRAV41,
TRDD3, TRDJ2, TRAJ43, TRAJ42, TRAJ33, TRAJ32, TRAJ31, TRAJ30, TRAJ29, TRAJ28, TRAJ27, TRAJ18, TRAJ17, TRAJ8, TRAJ7, TRAC, ENSG00000259003, ENSG00000259054, SLC7A7, LRP10, PRMT5, ENSG00000258457, ENSG00000259132, SLC7A8, RNU6-1046P,
HOMEZ, CMTM5, MIR208A, PCK2, RNF31, PSME2, ENSG00000259529, TM9SF1, ENSG00000288820, TINF2, ENSG00000289979, NFATC4, ENSG00000279521, ENSG00000257986, AL079343.1, NOVA1, AL110292.1, RPL26P3, ENSG00000258175, AL135878.1, LINC03199, ENSG00000278587, COCH-AS1, AP4S1, STRN3,
HECTD1, HEATR5A-DT, NUBPL, ENSG00000257155, RNU6-602P, AL355112.1, AL161665.1, AKAP6, ENSG00000289111, CFL2, INSM2, AL133304.3, MBIP, NKX2-1, ENSG00000253563, MIR4503, SLC25A21, SLC25A21-AS1, MIPOL1, LOC112268136, LINC00639, SEC23A, SEC23A-AS1, AL109628.2, TRAPPC6B,
FBXO33, LOC105370460, ENSG00000286099, LOC100533628, ENSG00000258636, ENSG00000289436, ENSG00000258998, LOC124903416, AL110505.1, RPL36AL, MGAT2, AL139099.1, KLHDC2, MIR6076, SOS2, L2HGDH, LOC124903423, PYGL, RNU6-1291P, FRMD6, AL139317.3, GNPNAT1, GNPNAT1-DT, FERMT2, AL352979.4,
AL352979.2, AL163953.1, GMFB, GCH1, WDHD1, LGALS3, FBXO34, FBXO34-AS1, LINC00520, NAA30, CCDC198, ENSG00000258856, AL132989.1, LINC00216, PSMA3-AS1, TIMM9, KIAA0586, ENSG00000239510, DACT1, LINC01500, ENSG00000258734, RTN1, PCNX4, PCNX4-DT, DHRS7,
C14orf39, RPS15AP4, ENSG00000258892, PRKCH, PRKCH-AS1, LINC03033, LINC01303, HIF1A, ENSG00000288928, ENSG00000186369, AL390816.2, KCNH5, PPP1R36, SPTB, ENSG00000288779, MAX, ENSG00000276116, GPHN, ENSG00000258796, ENSG00000289208, PALS1, AL135978.2, ATP6V1D, RAD51B, AL121820.2,
ENSG00000289626, ACTN1-DT, SRSF5, RPL7AP6, ENSG00000274330, PCNX1, AC004825.2, AC004817.1, RGS6, DCAF4, PSEN1, ACOT2, ACOT6, AC005225.2, MIDEAS, RN7SL530P, ABCD4, VRTN, NPC2, FLVCR2, AF107885.2, ENSG00000258876, ESRRB, AC008050.1, AF111169.2,
ENSG00000243225, ENSG00000289347, LINC02288, TMED8, SAMD15, ALKBH1, SLIRP, SNW1, SLIRP-OT1, AC009396.1, AC022469.2, NRXN3, TSHR, ENSG00000258605, SEL1L, AL049775.3, GALC, ENSG00000258826, KCNK10, CAP2P1, FOXN3-AS1, FOXN3-AS2, PSMC1, AL096869.3, RPS6KA5,
CCDC88C, CCDC88C-DT, ENSG00000258446, TRIP11, ATXN3, LGMN, RNU6-1258P, SERPINA12, GSC, ENSG00000285205, MIR3173, DICER1-AS1, ENSG00000258615, SNHG10, SCARNA13, GLRX5, C14orf132, AL355102.3, AK7, AL137786.2, AL137786.3, VRK1, LINC02304, LINC02325, LINC02291,
AL110504.1, AL160313.2, EML1, MIR151B, ENSG00000258982, WDR25, DLK1, SNORD112, RTL1, SNORD113-4, SNORD113-5, SNORD114-22, SNORD114-21, MIR539, MIR487B, MIR889, MIR377, ENSG00000223403, LOC100128373, ZNF839, SNORA28, BAG5, ENSG00000270591, RNU6-684P, SIVA1,
AL583810.3, TEDC1, ENSG00000258628, AC126407.1, SNORD64, PWAR5, ENSG00000223628, ENSG00000258965, LINC00929, AC010809.3, AC009268.2, AC009268.3, AVEN, SLC12A6, ANP32AP1, AC021351.1, LOC105370769, CDIN1, MEIS2, ENSG00000288808, LINC02345, LOC105370777, ENSG00000276107, GPR176, ENSG00000259409,
AC020658.5, RPLP0P10, KNSTRN, BAHD1, CHST14, ENSG00000223313, RN7SL376P, SPINT1, SPINT1-AS1, LOC105376713, ENSG00000259521, EXD1, CHP1, RPAP1, TYRO3, MIR4310, AC039056.2, EHD4-AS1, VPS39, ENSG00000261002, TMEM87A, GANC, ENSG00000260571, CCNDBP1, AC068724.1,
LOC124903478, MAP1A, SERF2, GOLM2, ENSG00000289277, CTDSPL2, AC025430.1, AC051619.6, AC051619.4, AFG2B, SLC30A4, RNU6-1014P, SEMA6D, AC066612.2, EID1, ENSG00000259602, SECISBP2L, GALK2, MIR4716, DTWD1, FAM227B, RNA5SP394, HDC, AP4E1, ENSG00000273674,
MIR7973-1, MIR7973-2, SCG3, ENSG00000259296, AC090971.5, RNU6-90P, AC009754.1, LOC101928499, WDR72, AC018926.1, CCPG1, PIERCE2, ENSG00000261333, RFX7, AC084782.3, MNS1, RNU6-844P, ALDH1A2, AC084781.1, AC084781.2, LIPC-AS1, ADAM10, ENSG00000286897, SNORD3P1, CCNB2,
RNU6-212P, ANXA2, ICE2, RORA-AS1, RORA, LOC101928850, LINC02349, ENSG00000259564, VPS13C, ENSG00000259251, LOC107984784, ENSG00000291020, TLN2-AS2, TPM1, LACTB, RAB8B, USP3, AC007950.2, PPIB, PCLAF, ENSG00000259316, ENSG00000259635, SPG21, AC013553.3, RASL12,
AC013553.4, UBAP1L, CLPX, HACD3, SLC24A1, INTS14, MAP2K1, ZWILCH, LCTL, C15orf61, IQCH-AS1, SKOR1, ENSG00000260109, PIAS1, ENSG00000260657, CORO2B, KIF23, KIF23-AS1, ENSG00000245750, SALRNA3, AC009269.5, AC064799.2, ENSG00000260576, ENSG00000260173, CELF6,
ENSG00000273025, TMEM202, LOC646665, LOC100420930, NPTN, INSYN1, STRA6, ENSG00000261821, LOC124900366, ENSG00000260103, AC012435.3, SCAMP2, FAM219B, PPCDC, ENSG00000260483, SIN3A, AC105020.2, SNX33, AC027243.1, SCAPER, ENSG00000259722, LOC105370906, CIB2, ENSG00000279694, PSMA4,
CHRNA5, ADAMTS7, RASGRF1-AS1, MIR184, ENSG00000287408, FDPSP9, CTXND1, ARNT2, ARNT2-DT, MIR549A, CFAP161, LINC01583, SNHG21, AC105339.6, SCARNA15, RAMAC, AKAP13, KLHL25, RNU6-231P, MRPS11, MRPL46, DET1, ENSG00000173867, LINC01586, ISG20,
MFGE8, ENSG00000261549, LOC124903574, FANCI, TICRR, PLIN1, MESP2, MIR5094, ARPIN, ARPIN-AP3S2, ZNF710, NGRN, BLM, CRTC3-AS1, FES, PRC1, VPS33B, VPS33B-DT, AC068831.6, ENSG00000284946, ST8SIA2, C15orf32, LOC104613533, AC106028.3, ENSG00000288872,
RGMA, ENSG00000288991, NR2F2, ENSG00000287321, ARRDC4, RNU6-1186P, AC022523.1, FAM169BP, LRRC28, LINC02244, LYSMD4, ADAMTS17, CERS3, RNU6-181P, AC090907.1, AC019254.2, CHSY1, POLR3K, SNRNP25, HBM, NME4, RAB40C, WFIKKN1, METTL26, RHOT2,
METRN, AC009041.4, UBE2I, AC120498.9, MAPK8IP3, MRPS34, NME3, EME2, TBL3, ENSG00000277602, ECI1, CCNF, TEDC2, ENSG00000260874, ATP6V0C, ENSG00000259784, FLYWCH1, KREMEN2, ZNF213, NAA60, ZNF597, DNASE1, AC005736.2, CDIP1, GLYR1,
UBN1, ALG1, NAGPA, USP7, HAPSTR1, AC087190.3, RPL21P119, LINC01177, CLEC16A, AC009121.4, SNN, AC010654.1, AC109597.2, U95743.1, ERCC4, AC010401.1, AC010401.2, ENSG00000279410, AC009152.6, AC009152.3, ENSG00000280283, RPS15A, TMC7, ENSG00000260430, LOC124903658,
LINC02858, TMC5-AS1, IQCK, IQCK-AS1, GPRC5B, RNU6-944P, ENSG00000275908, LOC107984888, ABCA15P, ENSG00000283421, RNU6-196P, RNU6-1005P, ENSG00000257408, LOC105371129, AC092338.1, SLC68A2P, OTOAP1, CCNYL7, UBFD1, EARS2, LOC124900377, ENSG00000289171, TNRC6A, ARHGAP17, LOC102723536,
C16orf82, KATNIP, GTF3C1, AC016597.2, XPO6, AC145285.3, AC145285.6, TUFM, ATP2A1, ATP2A1-AS1, RABEP2, NFATC2IP, ENSG00000284685, ENSG00000289181, KCTD13, ENSG00000247735, TMEM219, YPEL3, YPEL3-DT, CORO1A, ENSG00000261416, DCTPP1, ZNF768, ENSG00000278922, ENSG00000260678,
SRCAP, SRCAP-AS1, CTF1, STX4, FUS, COX6A2, AC026471.5, ARMC5, AC026471.1, RUSF1, RUSF1-DT, LOC100421259, ENSG00000260909, MYLK3, DNAJA2, DNAJA2-DT, ENSG00000259918, LINC02133, AC096996.3, AC044798.2, C16orf78, ENSG00000279356, LOC124903770, LINC02168, AC009166.3,
AC009166.1, ENSG00000260887, LOC107984901, TOX3, AC026462.4, CHD9NB, ENSG00000280227, ENSG00000279589, FTO, LINC02140, LOC105371272, RPL31P56, MMP2, AC009102.1, AC009102.4, HERPUD1, DOK4, KIFC3, MMP15, CFAP263, NDRG4, SNORA46, CNOT1, ENSG00000245768, ENSG00000280261,
AC093536.2, LINC00922, AC022164.1, ENSG00000260650, DYNC1LI2, DYNC1LI2-DT, PDP2, CES3, NOL3, ENSG00000280163, PLEKHG4, ATP6V0D1, ATP6V0D1-DT, RIPOR1, CTCF, LOC100505942, THAP11, SLC7A6, CDH3, CDH3-AS1, RNA5SP429, UTP4, CHTF8, DERPC, PDF,
LOC100420066, AC012184.1, MTSS2, VAC14, CMTR2, LOC102723786, CHST4, AC010547.2, RNU6-1061P, TAT-AS1, AP1G1, ZNF821, AC009127.1, HP, ZFHX3-AS1, ENSG00000279591, ZFHX3, AC116667.1, LOHAN2, ENSG00000260848, PSMD7, CLEC18B, LOC107984827, RNU6-237P, GLG1,
RFWD3, TMPOP2, FA2H, WDR59, ZNRF1, AC099508.1, LDHD, AC099508.2, CFDP1, AC009163.7, CHST6, AC025287.2, ENSG00000259992, ENSG00000166848, RNA5SP430, ENSG00000261313, AC106743.1, AC027279.2, AC009145.2, AC009159.2, ENSG00000279378, LINC01229, MAFTRR, DYNLRB2, ENSG00000259867,
ARLNC1, ENSG00000278985, CENPN, ENSG00000286221, ATMIN, ENSG00000260213, GCSH, ENSG00000260643, ENSG00000284512, ENSG00000280182, AC009148.1, ENSG00000289067, ENSG00000279294, ENSG00000279841, MPHOSPH6, ENSG00000261029, LOC101928392, AC099506.3, ENSG00000261410, HSBP1, CDH13-AS2, ENSG00000288849, SLC38A8, MBTPS1, ENSG00000260018,
HSDL1, DNAAF1, COTL1, KLHL36, IRF8, AC130467.1, C16orf95, C16orf95-DT, NR3C1P1, ENSG00000260498, AC126696.1, ZNF469, MIR5189, MVD, SNAI3-AS1, APRT, ANKRD11, RNU6-430P, CMPK1P2, DPEP1, CHMP1A, SPATA33, SPIRE2, CENPBD1P, AFG3L1P,
DBNDD1, DRC4, URAHP, LIAT1, LOC105371430, ENSG00000263300, VPS53, LOC101927727, TRARG1, INPP5K, ENSG00000279562, SGSM2, ENSG00000279872, METTL16, PAFAH1B1, ASPA, SPATA22, NCBP3, AC118754.2, PELP1, PELP1-DT, MED11, C17orf107, ENO3, ZNF232,
ZNF232-AS1, LOC105371508, ALOX12P2, ALOX12, AC040977.1, ASGR1, GABARAP, ENSG00000279641, CLDN7, YBX2, NEURL4, ENSG00000224647, PLSCR3, AC113189.1, FGF11, SOX15, EFNB3, ENSG00000288748, ENSG00000280046, AC129492.2, ENSG00000288993, TMEM107, ENSG00000266824, AURKB, SLC25A35,
LOC124903916, KRABD2, NDEL1, MYH8, SCO1, TMEM220, AC015908.2, ENSG00000289964, ZNF18, ENSG00000289910, MYOCD-AS1, ELAC2, LINC02093, MIR548H3, RPL9P2, TTC19, ZSWIM7, ENSG00000243686, ENSG00000233979, PIGL, AC104024.3, FLCN, ENSG00000264187, ENSG00000273948, ENSG00000274836,
SREBF1, ENSG00000279428, PRPSAP2, ENSG00000289213, ENSG00000262074, EPN2-AS1, RPS2P46, AC004448.1, ENSG00000266079, MTCO1P39, ENSG00000290544, SLC47A2, ALDH3A1, ULK2, ENSG00000225014, ENSG00000233098, AC107926.1, LOC124903956, RPS29P22, AC061975.1, ENSG00000264029, SARM1, H3P41, TLCD1, AC010761.2,
AC010761.4, AC010761.5, RNU6-1034P, TP53I13, AC104564.3, ENSG00000290082, AC104564.4, CORO6, ENSG00000263370, AC104982.2, AC104984.3, SLC6A4, AC011840.3, ENSG00000279431, NF1, MIR4733HG, ENSG00000126861, MIR4725, MIR365B, ENSG00000264164, C17orf75, PSMD11, LOC105371734, ENSG00000264458, ENSG00000265125,
AC024610.2, ASIC2, CCT6B, ZNF830, SLFN5, AC022916.1, ENSG00000289211, SLFN12L, AP2B1, YWHAEP7, SNORA21, RDM1P5, ENSG00000280177, RPL19, ERBB2, PGAP3, GRB7, IKZF3, GSDMB, CSF3, ENSG00000265799, THRA, MSL1, RAPGEFL1, RARA,
ENSG00000287644, TOP2A, CCR7, KRT223P, KRTAP3-2, KRT15, P3H4, FKBP10, KLHL11, ACLY, ODAD4, NKIRAS2, DNAJC7, ZNF385C, HSPB9, HCRT, AC099811.4, STAT5B, AC099811.5, ATP6V0A1, NAGLU, ENSG00000266929, HSD17B1-AS1, COASY, TUBG1,
RETREG3, BECN1, PSME3, MIR6781, RNU6-287P, PTGES3L-AARSD1, RUNDC1, PTGES3L, RPL27, ARL4D, MIR2117HG, MIR2117, WHSC1L2P, DUSP3, CD300LG, FAM215A, PPY, TMEM101, LSM12, ATXN7L3, ATXN7L3-AS1, UBTF, AC003102.1, ENSG00000288877, RUNDC3A,
RNU6-453P, GRN, EFTUD2, DNAAF19, KIF18B, ENSG00000267334, ENSG00000233483, ENSG00000267278, ENSG00000291209, CDC27, AC068234.3, EFCAB13, ENSG00000263293, KPNB1-DT, TBKBP1, CDK5RAP3, AC018521.4, ENSG00000289599, NFE2L1-DT, RNU6-1201P, SNX11, ENSG00000263787, SKAP1-AS2, HOXB-AS3, HOXB3,
HOXB9, AC091179.1, UBE2Z, B4GALNT2P1, ZNF652, AC091180.4, NGFR, ENSG00000279036, SPOP, SLC35B1, AC015795.1, ITGA3, PICART1, ENSG00000249406, MRPL27, EME1, ENSG00000253102, LRRC59, ENSG00000278963, AC091062.1, TOB1, TOB1-AS1, AC005920.4, MBTD1, UTP18,
ENSG00000263252, LOC100418888, TMEM100, AC004584.3, RNU7-134P, ENSG00000279207, OR4D1, OR4D2, TSPOAP1-AS1, SUPT4H1, SEPTIN4-AS1, ENSG00000290039, RNVU1-34, YPEL2, DHX40, CLTC, AC091271.1, RNU6-450P, RPS6KB1, USP32, LINC02875, BRIP1, RPL36AP47, MARCHF10, TANC2,
ENSG00000272164, SNORD104, SNHG25, SNORA50C, ENSG00000281311, TEX2, POLG2, AXIN2, ENSG00000270870, CEP112, APOH, AC006947.1, HELZ, ENSG00000266473, PITPNC1, KPNA2, ENSG00000237854, LOC124904048, ENSG00000291214, AC005332.4, ARSG, MIR635, ABCA6, ABCA10, ENSG00000267203,
ENSG00000230258, KCNJ2, ENSG00000289371, LINC02097, SOX9-AS1, LINC02003, SLC39A11, AC032019.1, LINC00469, CD300LD-AS1, FDXR, NT5C, AC022211.1, SLC25A19, AC011933.4, MIR3678, TMEM94, LLGL2, MYO15B, SMIM5, RECQL5, SAP30BP, SAP30BP-AS1, FBF1, UBALD2,
CYGB, PRCD, SNHG16, AC015802.4, AC015802.1, LOC122455342, MGAT5B, ENSG00000267506, ENSG00000279572, LINC01987, TNRC6C, ENSG00000279600, TIMP2, CEP295NL, AC100788.1, LGALS3BP, CANT1, CBX8, AC100791.2, CBX4, LINC01979, AC116025.2, GAA, ENSG00000280351, CEP131,
SLC38A10, ENSG00000185168, AC110285.5, AC110285.2, PPP1R27, MCRIP1, AC145207.2, PYCR1, AC132872.1, LINC01970, TEX19, RAB40B, ENSG00000289945, USP14, CETN1, AP001178.2, AP001020.2, EMILIN2, ENSG00000289061, ENSG00000265907, LPIN2, AP005329.3, MYL12-AS1, DLGAP1, AKAIN1,
ENSG00000285575, LINC00667, ENSG00000264575, AP001496.2, EPB41L3, TMEM200C, AP001021.3, L3MBTL4, ENSG00000279885, ARHGAP28, ENSG00000266441, AC006566.2, ENSG00000266149, TOMM20P3, MTCL1, GACAT2, AP000864.1, NDUFV2, RALBP1, PPP4R1, RAB31, RNA5SP450, NAPG, AP001120.5, ANKRD62

Transcription factor: SOX2 (SRY-box transcription factor 2)
